microRNA set: GO0070120 ciliary neurotrophic factor mediated signaling pathway
Species: Homo sapiens
Database: miEAA, miRWalk GO mature

microRNAs (15):
hsa-miR-98-5p hsa-miR-101-3p hsa-miR-26b-5p hsa-miR-192-5p hsa-miR-1296-5p hsa-miR-590-3p hsa-miR-23a-3p hsa-miR-124-3p hsa-miR-335-5p hsa-miR-1-3p hsa-miR-27a-3p hsa-miR-21-5p hsa-miR-215-5p hsa-miR-615-3p hsa-miR-128-3p
